Relations of Homo sapiens KLRG1 in curated interaction databases, through Pathway Commons

KLRG1 interacts with ARL13B (IntAct/BioGRID) [PMID 32296183]; GPR42 (IntAct/BioGRID) [PMID 32296183]; GPX8 (IntAct/BioGRID) [PMID 32296183]; KLRC1 (IntAct/BioGRID) [PMID 32296183]; LEPROTL1 (IntAct/BioGRID/HPRD) [PMID 16189514, 32296183]; MRM1 (IntAct/BioGRID) [PMID 32296183]; PECAM1 (IntAct) [PMID 32814053]; SIRT7 (BioGRID) [PMID 26867678]; SYNE4 (IntAct/BioGRID) [PMID 25416956]; TGFBR2 (IntAct) [PMID 32814053].